TG(20:3(5Z,8Z,11Z)/18:3(9Z,12Z,15Z)/18:3(6Z,9Z,12Z))
Homo sapiens, Harmonizome dataset HMDB Metabolites of Enzymes

Link: http://www.hmdb.ca/metabolites/HMDB51287
Set type: metabolite
Association: protein-metabolite associations by manual literature curation
Measurement: association by literature curation

Genes (34):
DGAT1 LPL MTTP MGLL APOA5 LIPC CD36 P4HB APOE LIPG PNLIP MOGAT2 CPT1B PNLIPRP1 LIPE MOGAT1 PNPLA4 CPT2 APOC3 LIPF SLC27A1 DGAT2 PNPLA3 CPT1A CES1
MOGAT3 PLB1 APOA4 APOA1 PNLIPRP2 APOB LIPA CETP CEL
